SLC25A44 (Homo sapiens): relations recorded in curated interaction databases

SLC25A44 interacts with DDX39A (BioGRID) [PMID 32393512]; ELAVL1 (BioGRID) [PMID 19322201]; IMPDH1 (IntAct/BioGRID) [PMID 28514442, 33961781]; IMPDH2 (IntAct/BioGRID) [PMID 26186194, 28514442, 33961781]; JUP (BioGRID) [PMID 22939629]; LASP1 (IntAct/BioGRID) [PMID 26186194, 28514442]; NME2P1 (BioGRID) [PMID 26186194, 33961781].